# sacculus

Organism: Drosophila melanogaster
Source: FlyBase phenotype annotations (phenotypic class, or the anatomical structure affected)

A three-chambered pit organ on antennal segment 3 that contains many sensilla. It extends ventrodorsally, with an opening to the posterior side of the antennal segment (Shanbhag et al., 1995).

Genes whose perturbation gives this phenotype (2):
- ato (atonal): ato<1> PMID:9189759
- N (Notch): N<l1N-ts1> (ectopic) PMID:9043085

Identifier: FBbt:00004179
Parent terms: is a antennal segment 3 sense organ; is a external compound sense organ
Child terms with annotated genes: chamber I of sacculus (1); sensillum of sacculus (1)
